Organism: Caenorhabditis elegans
Source: Alliance of Genome Resources disease annotations
Evidence codes: IEA electronic annotation

Associated genes (1):
- chhy-1 (Chondroitin hydrolase): implicated via orthology, IEA based on HYAL2 (Hsa)

Disease: Muggenthaler-Chowdhury-Chioza syndrome
A syndrome characterized by craniofacial dysmorphism, most consistently hypertelorism and a broad flat nose, myopia, and variable additional features including congenital cardiac anomalies, orofacial clefting, and hearing loss that has material basis in homozygous or compound heterozygous mutation in the HYAL2 gene on chromosome 3p21.
Identifier: DOID:0070805
Synonyms: FRONTONASAL DYSPLASIA AND MYOPIA WITH OR WITHOUT CARDIAC MALFORMATION AND CLEFT LIP/PALATE; HYAL2-RELATED DISORDER; MCCS
Parent terms: is a autosomal recessive disease; is a syndrome
